Organism: Xenopus tropicalis
Source: Alliance of Genome Resources disease annotations
Evidence codes: IEA electronic annotation

Associated genes (220):
- acan: marker via orthology, IEA based on Acan (Rno)
- ace: implicated via orthology, IEA based on Ace (Rno)
- ace2: marker via orthology, IEA based on ACE2 (Hsa) | implicated via orthology, IEA based on Ace2 (Mmu)
- adam17: marker via orthology, IEA based on Adam17 (Rno)
- adipoq: marker via orthology, IEA based on ADIPOQ (Hsa)
- adm: implicated via orthology, IEA based on Adm (Rno)
- adora1: implicated via orthology, IEA based on ADORA1 (Hsa)
- adra2c: implicated via orthology, IEA based on ADRA2C (Hsa)
- adrb1: implicated via orthology, IEA based on ADRB1 (Hsa), Adrb1 (Rno)
- adrb2: implicated via orthology, IEA based on Adrb2 (Rno)
- agt: implicated via orthology, IEA based on AGT (Hsa) | marker via orthology, IEA based on Agt (Rno); IEA based on AGT (Hsa)
- agtr1: implicated via orthology, IEA based on Agtr1a (Rno)
- agtr2: marker via orthology, IEA based on Agtr2 (Rno)
- agxt2: implicated via orthology, IEA based on AGXT2 (Hsa)
- alb: marker via orthology, IEA based on ALB (Hsa)
- ampd1: implicated via orthology, IEA based on AMPD1 (Hsa)
- aoc2: marker via orthology, IEA based on AOC3 (Hsa)
- aoc3 (amine oxidase, copper containing 3): marker via orthology, IEA based on AOC3 (Hsa)
- apln: implicated via orthology, IEA based on Apln (Rno) | marker via orthology, IEA based on APLN (Hsa), Apln (Rno)
- apoa1 (apolipoprotein A-I): marker via orthology, IEA based on APOA1 (Hsa)
- apoe: implicated via orthology, IEA based on APOE (Hsa)
- arrb1: implicated via orthology, IEA based on Arrb1 (Rno)
- atp2a2: implicated via orthology, IEA based on Atp2a2 (Rno)
- bax: marker via orthology, IEA based on Bax (Rno)
- bcl2: marker via orthology, IEA based on Bcl2 (Rno)
- becn1: marker via orthology, IEA based on Becn1 (Rno)
- birc5: marker via orthology, IEA based on Birc5 (Rno)
- bnip3: implicated via orthology, IEA based on Bnip3 (Rno)
- cacna1c (calcium channel, voltage-dependent, L type, alpha 1C subunit): implicated via orthology, IEA based on CACNA1C (Hsa)
- calr (calreticulin): implicated via orthology, IEA based on Calr (Mmu)
- camk2d: implicated via orthology, IEA based on Camk2d (Rno)
- casp1: marker via orthology, IEA based on CASP1 (Hsa), Casp12 (Rno)
- casp3.2: marker via orthology, IEA based on Casp3 (Rno)
- casq2: marker via orthology, IEA based on Casq2 (Rno)
- cat: marker via orthology, IEA based on CAT (Hsa)
- cat.2: marker via orthology, IEA based on CAT (Hsa)
- cat.3: marker via orthology, IEA based on CAT (Hsa)
- cbl: marker via orthology, IEA based on CBL (Hsa) | implicated via orthology, IEA based on CBL (Hsa)
- ccn1: marker via orthology, IEA based on CCN1 (Hsa)
- ccr2: implicated via orthology, IEA based on CCR2 (Hsa)
- cd40lg: marker via orthology, IEA based on CD40LG (Hsa)
- cdk9: marker via orthology, IEA based on CDK9 (Hsa)
- cflar (CASP8 and FADD like apoptosis regulator): marker via orthology, IEA based on CFLAR (Hsa)
- chek2: marker via orthology, IEA based on CHEK2 (Hsa)
- chrm4: marker via orthology, IEA based on Chrm4 (Rno)
- chrna4: marker via orthology, IEA based on Chrna4 (Rno)
- corin: marker via orthology, IEA based on Corin (Rno)
- creb1: implicated via orthology, IEA based on Creb1 (Rno)
- cs: implicated via orthology, IEA based on Cs (Rno)
- csrp3: implicated via orthology, IEA based on Csrp3 (Mmu)
- cst8: marker via orthology, IEA based on CST3 (Hsa)
- cxcl2: marker via orthology, IEA based on Cxcl1 (Rno)
- cxcr4 (C-X-C motif chemokine receptor 4): implicated via orthology, IEA based on Cxcr4 (Mmu)
- cyp11b1 (cytochrome P450 family 11 subfamily B member 1): marker via orthology, IEA based on Cyp11b2 (Rno)
- cyp1a1: marker via orthology, IEA based on Cyp1a2 (Rno)
- cyp4f2: marker via orthology, IEA based on Cyp4f5 (Rno)
- cyp4f22: marker via orthology, IEA based on Cyp4f5 (Rno)
- ddr1: marker via orthology, IEA based on Ddr1 (Rno)
- dio3: marker via orthology, IEA based on Dio3 (Rno)
- dnmt1 (DNA methyltransferase 1): marker via orthology, IEA based on Dnmt1 (Rno)
- dynll1: marker via orthology, IEA based on Dynll1 (Rno)
- dyrk1a: implicated via orthology, IEA based on Dyrk1a (Rno)
- ece1: marker via orthology, IEA based on ECE1 (Hsa), Ece1 (Rno) | implicated via orthology, IEA based on Ece1 (Rno)
- edn1: implicated via orthology, IEA based on EDN1 (Hsa) | marker via orthology, IEA based on Edn1 (Rno); IEA based on EDN1 (Hsa)
- endog: marker via orthology, IEA based on Endog (Rno)
- eng: marker via orthology, IEA based on Eng (Rno)
- ep300: implicated via orthology, IEA based on EP300 (Hsa)
- epo: implicated via orthology, IEA based on EPO (Hsa)
- erbb2: marker via orthology, IEA based on Erbb2 (Rno)
- erbb4: marker via orthology, IEA based on Erbb4 (Rno)
- esrra: marker via orthology, IEA based on ESRRA (Hsa)
- eya4 (EYA transcriptional coactivator and phosphatase 4): implicated via orthology, IEA based on EYA4 (Hsa)
- ezh2: implicated via orthology, IEA based on EZH2 (Hsa)
- fads1: marker via orthology, IEA based on Fads1 (Rno)
- fads2: marker via orthology, IEA based on Fads2 (Rno)
- fas: marker via orthology, IEA based on FAS (Hsa), Fas (Rno)
- faslg: marker via orthology, IEA based on Faslg (Rno)
- fkbp1b: marker via orthology, IEA based on Fkbp1b (Rno)
- fos: marker via orthology, IEA based on Fos (Rno)
- fosl1: marker via orthology, IEA based on Fosl1 (Rno)
- foxc1: marker via orthology, IEA based on FOXC1 (Hsa)
- foxc2 (forkhead box C2): marker via orthology, IEA based on FOXC2 (Hsa)
- foxo1: marker via orthology, IEA based on FOXO1 (Hsa)
- foxp1 (forkhead box P1): marker via orthology, IEA based on FOXP1 (Hsa)
- foxp4: marker via orthology, IEA based on FOXP4 (Hsa)
- fthi: marker via orthology, IEA based on Fth1 (Rno)
- fto (FTO alpha-ketoglutarate dependent dioxygenase): marker via orthology, IEA based on FTO (Hsa)
- fxyd1: marker via orthology, IEA based on Fxyd1 (Rno)
- gatm: marker via orthology, IEA based on GATM (Hsa)
- gch1: marker via orthology, IEA based on Gch1 (Rno)
- gnaq: implicated via orthology, IEA based on GNAQ (Hsa), Gnaq (Mmu); IEA based on GNAQ (Hsa)
- gnb1: implicated via orthology, IEA based on GNB1 (Hsa)
- grk1: implicated via orthology, IEA based on Grk1 (Rno)
- grk3: marker via orthology, IEA based on GRK3 (Hsa)
- grk5: marker via orthology, IEA based on GRK5 (Hsa)
- grp: marker via orthology, IEA based on GRP (Hsa)
- hamp: marker via orthology, IEA based on HAMP (Hsa)
- hbegf: implicated via orthology, IEA based on HBEGF (Hsa)
- hif1a (hypoxia inducible factor 1 subunit alpha): marker via orthology, IEA based on Hif1a (Rno)
- hmgb1: marker via orthology, IEA based on HMGB1 (Hsa) | implicated via orthology, IEA based on Hmgb1 (Rno)
- hmox1: implicated via orthology, IEA based on Hmox1 (Rno)
- hsf1: marker via orthology, IEA based on Hsf1 (Rno)
- htr2a: implicated via orthology, IEA based on Htr2a (Rno)
- htr2b (5-hydroxytryptamine (serotonin) receptor 2B, G protein-coupled): marker via orthology, IEA based on Htr2b (Rno)
- igf1: marker via orthology, IEA based on Igf1 (Rno)
- il10: marker via orthology, IEA based on Il10 (Rno)
- il6: marker via orthology, IEA based on Il6 (Rno)
- il6r: marker via orthology, IEA based on Il6r (Rno)
- inhba: marker via orthology, IEA based on INHBA (Hsa); IEA based on Inhba (Rno)
- irx1: implicated via orthology, IEA based on Irx1 (Rno)
- kcne1: marker via orthology, IEA based on KCNE1 (Hsa), Kcne1 (Rno)
- kcnk2: marker via orthology, IEA based on Kcnk2 (Rno)
- lepr: implicated via orthology, IEA based on Lepr (Rno)
- lgals3: marker via orthology, IEA based on Lgals3 (Rno)
- lif: marker via orthology, IEA based on Lif (Rno)
- LOC100485637: marker via orthology, IEA based on MYH6 (Hsa), Myh6 (Rno), Myh7 (Rno)
- LOC100488536: marker via orthology, IEA based on HAVCR1 (Hsa)
- LOC100489735: marker via orthology, IEA based on MMP3 (Hsa)
- LOC100491214: marker via orthology, IEA based on MMP3 (Hsa); IEA based on Mmp8 (Rno)
- LOC100491547: marker via orthology, IEA based on Mmp8 (Rno)
- LOC100495918: marker via orthology, IEA based on NPPB (Hsa)
- LOC100498318: marker via orthology, IEA based on CST3 (Hsa)
- LOC101732468: marker via orthology, IEA based on HAVCR1 (Hsa)
- LOC116408818: marker via orthology, IEA based on PTH (Hsa)
- mas1: marker via orthology, IEA based on Mas1 (Rno)
- mas1l: marker via orthology, IEA based on Mas1 (Rno)
- mdh2: implicated via orthology, IEA based on Mdh2 (Rno)
- med1: implicated via orthology, IEA based on Med1 (Mmu)
- mme (membrane metalloendopeptidase): marker via orthology, IEA based on Mme (Rno)
- mmp1: implicated via orthology, IEA based on MMP1 (Hsa), Mmp1 (Rno)
- mmp13l: marker via orthology, IEA based on Mmp13 (Rno)
- mmp14: marker via orthology, IEA based on Mmp14 (Rno)
- mmp2: marker via orthology, IEA based on MMP2 (Hsa), Mmp2 (Rno); IEA based on MMP2 (Hsa)
- mmp9.2: marker via orthology, IEA based on MMP9 (Hsa), Mmp9 (Rno) | implicated via orthology, IEA based on Mmp9 (Rno)
- mstn: marker via orthology, IEA based on Mstn (Rno)
- mstn.2: marker via orthology, IEA based on Mstn (Rno)
- mtor: marker via orthology, IEA based on MTOR (Hsa)
- mtpn: implicated via orthology, IEA based on Mtpn (Mmu)
- mylk (myosin light chain kinase): marker via orthology, IEA based on MYLK (Hsa)
- myocd: marker via orthology, IEA based on MYOCD (Hsa) | implicated via orthology, IEA based on Myocd (Rno)
- myod1: implicated via orthology, IEA based on Myod1 (Rno)
- ncam1: marker via orthology, IEA based on Ncam1 (Rno)
- nfe2l2: marker via orthology, IEA based on Nfe2l2 (Rno)
- ngfr: marker via orthology, IEA based on Ngfr (Rno)
- nisch: implicated via orthology, IEA based on NISCH (Hsa)
- nme2: marker via orthology, IEA based on NME2 (Hsa)
- nos1: marker via orthology, IEA based on Nos1 (Rno)
- nos1ap (nitric oxide synthase 1 adaptor protein): marker via orthology, IEA based on Nos1ap (Rno)
- nos2: marker via orthology, IEA based on Nos2 (Rno)
- nos3 (nitric oxide synthase 3): marker via orthology, IEA based on Nos3 (Rno)
- nppa: implicated via orthology, IEA based on Nppa (Rno) | marker via orthology, IEA based on NPPA (Hsa)
- nptxr: marker via orthology, IEA based on Nptxr (Rno)
- npy: marker via orthology, IEA based on Npy (Rno)
- nr3c1: implicated via orthology, IEA based on Nr3c1 (Rno)
- ntm: marker via orthology, IEA based on NTM (Hsa)
- ntrk2: marker via orthology, IEA based on Ntrk2 (Rno)
- ogt: marker via orthology, IEA based on Ogt (Rno)
- opa1: marker via orthology, IEA based on OPA1 (Hsa), Opa1 (Rno)
- oprk1: marker via orthology, IEA based on Oprk1 (Rno)
- p2rx4: marker via orthology, IEA based on P2rx4 (Rno)
- parp1: implicated via orthology, IEA based on Parp1 (Rno)
- pde9al: implicated via orthology, IEA based on Pde9a (Rno) | marker via orthology, IEA based on PDE9A (Hsa)
- pdyn (prodynorphin): marker via orthology, IEA based on Pdyn (Rno)
- phf6: implicated via orthology, IEA based on PHF6 (Hsa)
- pla2g7: marker via orthology, IEA based on PLA2G7 (Hsa)
- plcd1: implicated via orthology, IEA based on Plcd1 (Rno)
- pld2: marker via orthology, IEA based on Pld2 (Rno)
- pln: implicated via orthology, IEA based on Pln (Rno)
- postn: marker via orthology, IEA based on POSTN (Hsa) | implicated via orthology, IEA based on Postn (Rno)
- ppargc1a: implicated via orthology, IEA based on Ppargc1a (Mmu) | marker via orthology, IEA based on Ppargc1a (Rno)
- ppp1cc: marker via orthology, IEA based on Ppp1cc (Rno)
- ppp2ca: marker via orthology, IEA based on PPP2CA (Hsa)
- prkaca: implicated via orthology, IEA based on PRKACA (Hsa)
- prkar2a: implicated via orthology, IEA based on PRKAR2A (Hsa)
- prkca: marker via orthology, IEA based on Prkca (Rno)
- prkcb (protein kinase C beta): marker via orthology, IEA based on Prkcb (Rno)
- ptgis: implicated via orthology, IEA based on Ptgis (Rno)
- rac1: implicated via orthology, IEA based on Rac1 (Rno)
- ramp2: marker via orthology, IEA based on Ramp2 (Rno)
- rapgef3: marker via orthology, IEA based on RAPGEF3 (Hsa)
- rbp4: marker via orthology, IEA based on RBP4 (Hsa)
- ren: marker via orthology, IEA based on REN (Hsa)
- retn.3: marker via orthology, IEA based on RETN (Hsa)
- rnls: marker via orthology, IEA based on Rnls (Rno)
- ryr1: implicated via orthology, IEA based on RYR1 (Hsa)
- scn5a (sodium channel, voltage gated, type V alpha subunit): marker via orthology, IEA based on Scn5a (Rno)
- scn8a: marker via orthology, IEA based on Scn8a (Rno)
- scnn1b: marker via orthology, IEA based on Scnn1b (Rno)
- scnn1g: marker via orthology, IEA based on Scnn1g (Rno)
- selp: marker via orthology, IEA based on Selp (Rno)
- sirt3: marker via orthology, IEA based on Sirt3 (Rno)
- slc22a4: marker via orthology, IEA based on Slc22a5 (Rno)
- slc22a5: marker via orthology, IEA based on Slc22a5 (Rno)
- slc2a4: marker via orthology, IEA based on SLC2A4 (Hsa)
- slc6a4 (solute carrier family 6 (neurotransmitter transporter), member 4): implicated via orthology, IEA based on SLC6A4 (Hsa)
- slc8a1: marker via orthology, IEA based on Slc8a1 (Rno)
- slc9a1: implicated via orthology, IEA based on SLC9A1 (Hsa)
- smc1a: implicated via orthology, IEA based on SMC1A (Hsa)
- sod2: implicated via orthology, IEA based on Sod2 (Mmu)
- sox2: implicated via orthology, IEA based on Sox2 (Rno)
- sra1: marker via orthology, IEA based on SRA1 (Hsa)
- srf: marker via orthology, IEA based on SRF (Hsa)
- sri: marker via orthology, IEA based on Sri (Rno)
- srsf2: implicated via orthology, IEA based on SRSF2 (Hsa)
- th: marker via orthology, IEA based on Th (Rno)
- timd4: marker via orthology, IEA based on HAVCR1 (Hsa)
- timp1: marker via orthology, IEA based on Timp1 (Rno)
- timp2: marker via orthology, IEA based on Timp2 (Rno)
- timp4: marker via orthology, IEA based on Timp4 (Rno)
- tnf: implicated via orthology, IEA based on Tnf (Mmu), Tnf (Rno) | marker via orthology, IEA based on Tnf (Rno); IEA based on TNF (Hsa)
- tnfrsf11b: marker via orthology, IEA based on Tnfrsf11b (Rno)
- tomm70: marker via orthology, IEA based on TOMM70 (Hsa) | implicated via orthology, IEA based on Tomm70 (Rno)
- ucn: marker via orthology, IEA based on UCN (Hsa)
- ucp2: marker via orthology, IEA based on Ucp2 (Rno)
- ucp3: marker via orthology, IEA based on Ucp3 (Rno)
- uts2: marker via orthology, IEA based on UTS2 (Hsa)
- XB5857568: marker via orthology, IEA based on APOA1 (Hsa)
- XB990108: marker via orthology, IEA based on CST3 (Hsa)
- xilr1: marker via orthology, IEA based on GP6 (Hsa)
- yy1: implicated via orthology, IEA based on YY1 (Hsa)

Further genes annotated to more specific terms (73):
mfn1, LOC101733847, LOC101735031, LOC100492223, LOC100492889, XB5873751, LOC100485981, mfn2, LOC101731924, ank2, LOC100496716, sox17a, inmt, LOC100497323, itgb3, LOC100485824, LOC100491384, atp13a3, vip, ppa2, trim63, LOC100491890, LOC100492062, LOC100491049, slc9a3,
fgfr2, nnmt, LOC100493051, XB5846730, LOC108645664, kcnk3, XB5846576, adra2b, LOC100491548, atg7, sox17b.2, XB5814630, kng1, acsl3, LOC108645503, adora2a, pnmtl, il18, LOC100491286, XB5821669, cav1, LOC116412074, LOC100497639, f2, LOC100497161,
capns1, ckm, trpm4, bmpr2, sox17b, ckb, mett, XB5945007, apob, hsp70, XB5771954, smad9, itpr1, fbxo32, LOC100497944, ccl5, hspa1b, LOC100485680, hspa1l, pnmt.2, LOC100491215, pparg, LOC100496871

Disease: congestive heart failure
A heart disease that is characterized by any structural or functional cardiac disorder that impairs the ability of the heart to fill with or pump a sufficient amount of blood throughout the body.
Identifier: DOID:6000
Synonyms: Cardiac Failure; CHF; congestive cardiac failure; congestive heart disease; Heart Decompensation; Heart Failure
Parent terms: is a heart disease
Child terms with annotated genes: cardiac arrest (17); Cor pulmonale (22); Ventricular Dysfunction (48); systolic heart failure (4); diastolic heart failure (2)
